microRNA set: protein phosphorylation (GO:0006468) (part 1 of 2)
Species: Homo sapiens
Database: miEAA, GO Annotations indirect mature

microRNAs (2198):
hsa-miR-181b-2-3p, hsa-miR-6736-5p, hsa-miR-3622b-5p, hsa-miR-4723-5p, hsa-miR-1270, hsa-miR-1295b-3p, hsa-miR-3667-3p, hsa-miR-671-5p, hsa-miR-8068, hsa-miR-153-5p, hsa-miR-1233-5p, hsa-miR-514a-3p, hsa-miR-3169, hsa-miR-548av-5p, hsa-let-7g-3p, hsa-miR-6773-3p, hsa-miR-184, hsa-miR-324-3p, hsa-miR-4263, hsa-miR-551a, hsa-miR-4311, hsa-miR-4278, hsa-miR-4486, hsa-miR-5694, hsa-miR-4330,
hsa-miR-26b-3p, hsa-miR-486-3p, hsa-miR-378c, hsa-miR-423-5p, hsa-miR-23b-3p, hsa-miR-658, hsa-miR-3189-3p, hsa-miR-1306-3p, hsa-miR-4640-5p, hsa-miR-6877-3p, hsa-miR-6846-3p, hsa-miR-548aa, hsa-miR-3188, hsa-miR-487b-3p, hsa-miR-5586-5p, hsa-miR-4441, hsa-miR-4433a-3p, hsa-miR-4506, hsa-miR-6853-5p, hsa-miR-873-5p, hsa-miR-520f-3p, hsa-miR-450a-1-3p, hsa-miR-329-5p, hsa-miR-2277-3p, hsa-miR-125a-3p,
hsa-miR-6732-3p, hsa-miR-5588-5p, hsa-miR-7845-5p, hsa-miR-340-5p, hsa-miR-520e-3p, hsa-miR-892c-3p, hsa-miR-633, hsa-miR-548ac, hsa-miR-664a-3p, hsa-miR-5091, hsa-miR-6509-3p, hsa-miR-125b-5p, hsa-miR-205-3p, hsa-miR-6736-3p, hsa-miR-885-5p, hsa-miR-192-5p, hsa-miR-654-5p, hsa-miR-4650-3p, hsa-miR-383-3p, hsa-miR-3125, hsa-miR-3152-5p, hsa-miR-3187-5p, hsa-miR-3150a-3p, hsa-miR-8054, hsa-miR-548az-5p,
hsa-miR-4666b, hsa-miR-548as-3p, hsa-miR-6888-5p, hsa-miR-3942-3p, hsa-miR-3617-3p, hsa-miR-7847-3p, hsa-miR-7159-3p, hsa-miR-181c-3p, hsa-miR-5002-5p, hsa-miR-6731-3p, hsa-miR-3190-5p, hsa-miR-199b-3p, hsa-miR-1538, hsa-miR-4728-3p, hsa-miR-586, hsa-miR-320d, hsa-miR-1267, hsa-miR-6886-5p, hsa-miR-6129, hsa-miR-4434, hsa-miR-4326, hsa-miR-431-5p, hsa-miR-5685, hsa-miR-5787, hsa-miR-7155-3p,
hsa-miR-3160-5p, hsa-miR-335-5p, hsa-miR-6821-3p, hsa-miR-1251-5p, hsa-miR-587, hsa-miR-6085, hsa-miR-511-3p, hsa-miR-98-3p, hsa-miR-3127-5p, hsa-miR-129-5p, hsa-miR-6845-3p, hsa-miR-1273h-5p, hsa-miR-6822-5p, hsa-miR-22-5p, hsa-miR-654-3p, hsa-miR-4708-3p, hsa-miR-4257, hsa-miR-371b-5p, hsa-miR-6839-5p, hsa-miR-1251-3p, hsa-miR-7114-3p, hsa-miR-4757-5p, hsa-miR-8080, hsa-miR-4776-3p, hsa-miR-6881-5p,
hsa-miR-548a-3p, hsa-miR-650, hsa-miR-146b-3p, hsa-miR-6748-5p, hsa-miR-3173-5p, hsa-miR-605-5p, hsa-miR-29b-3p, hsa-miR-939-3p, hsa-miR-551b-3p, hsa-miR-3116, hsa-miR-182-5p, hsa-miR-6511b-5p, hsa-miR-5739, hsa-miR-6088, hsa-miR-6756-5p, hsa-miR-548g-5p, hsa-miR-4731-3p, hsa-miR-4724-5p, hsa-miR-1184, hsa-miR-3675-3p, hsa-miR-371b-3p, hsa-miR-6826-3p, hsa-miR-216a-5p, hsa-miR-5692c, hsa-miR-3182,
hsa-miR-561-5p, hsa-miR-548n, hsa-miR-27b-3p, hsa-miR-652-5p, hsa-miR-5692a, hsa-miR-4645-3p, hsa-miR-134-5p, hsa-miR-519a-5p, hsa-miR-4740-5p, hsa-miR-4725-3p, hsa-miR-15a-5p, hsa-miR-9500, hsa-miR-676-5p, hsa-miR-10b-3p, hsa-miR-4679, hsa-miR-4477b, hsa-miR-3161, hsa-miR-6721-5p, hsa-miR-1914-3p, hsa-miR-6071, hsa-miR-6800-5p, hsa-miR-4699-5p, hsa-miR-6851-5p, hsa-miR-5591-5p, hsa-miR-367-5p,
hsa-miR-668-3p, hsa-miR-4504, hsa-miR-759, hsa-miR-4436b-5p, hsa-miR-6082, hsa-miR-1470, hsa-miR-585-3p, hsa-miR-6777-5p, hsa-miR-4646-5p, hsa-miR-6884-3p, hsa-miR-4270, hsa-miR-582-5p, hsa-miR-124-5p, hsa-miR-3617-5p, hsa-miR-6766-5p, hsa-miR-34b-5p, hsa-miR-3679-5p, hsa-miR-3662, hsa-miR-7856-5p, hsa-miR-760, hsa-miR-4717-5p, hsa-miR-23a-3p, hsa-miR-219a-2-3p, hsa-miR-106b-3p, hsa-miR-411-5p,
hsa-miR-3196, hsa-miR-576-3p, hsa-miR-1287-5p, hsa-miR-105-5p, hsa-miR-593-5p, hsa-miR-150-3p, hsa-miR-7155-5p, hsa-miR-548l, hsa-miR-877-5p, hsa-miR-589-5p, hsa-miR-769-3p, hsa-miR-4773, hsa-miR-6827-3p, hsa-miR-135b-5p, hsa-miR-4502, hsa-miR-512-5p, hsa-miR-5701, hsa-miR-548ah-3p, hsa-miR-6744-5p, hsa-miR-1207-5p, hsa-miR-7846-3p, hsa-let-7i-5p, hsa-miR-1306-5p, hsa-miR-4722-3p, hsa-miR-4717-3p,
hsa-miR-410-3p, hsa-miR-764, hsa-miR-6501-5p, hsa-miR-920, hsa-miR-221-3p, hsa-miR-7843-5p, hsa-miR-6726-5p, hsa-miR-6763-5p, hsa-miR-7108-3p, hsa-miR-8064, hsa-miR-509-3p, hsa-miR-135a-5p, hsa-miR-409-5p, hsa-miR-5003-3p, hsa-miR-377-3p, hsa-miR-4476, hsa-miR-4325, hsa-miR-337-3p, hsa-miR-620, hsa-miR-195-5p, hsa-miR-634, hsa-miR-190a-3p, hsa-miR-6780a-3p, hsa-miR-335-3p, hsa-miR-27b-5p,
hsa-miR-888-3p, hsa-miR-20b-5p, hsa-miR-6856-3p, hsa-miR-8067, hsa-miR-3175, hsa-miR-5682, hsa-miR-3158-3p, hsa-miR-374b-3p, hsa-miR-3692-5p, hsa-miR-4779, hsa-miR-548ab, hsa-miR-6077, hsa-miR-186-5p, hsa-miR-296-3p, hsa-miR-6878-3p, hsa-miR-141-5p, hsa-miR-154-3p, hsa-miR-412-3p, hsa-miR-1-3p, hsa-miR-3122, hsa-miR-16-5p, hsa-miR-4518, hsa-miR-6505-5p, hsa-miR-6739-5p, hsa-miR-6891-5p,
hsa-miR-2682-3p, hsa-miR-640, hsa-miR-181b-5p, hsa-miR-503-3p, hsa-miR-6837-5p, hsa-miR-767-3p, hsa-miR-4650-5p, hsa-miR-103a-2-5p, hsa-miR-5010-3p, hsa-miR-8079, hsa-miR-580-3p, hsa-miR-4282, hsa-miR-6499-5p, hsa-miR-3136-5p, hsa-miR-92a-1-5p, hsa-miR-1253, hsa-miR-4645-5p, hsa-miR-144-3p, hsa-miR-3670, hsa-miR-183-3p, hsa-miR-202-3p, hsa-miR-520f-5p, hsa-miR-4422, hsa-miR-6843-3p, hsa-miR-6860,
hsa-miR-376a-3p, hsa-miR-4676-5p, hsa-miR-25-3p, hsa-miR-422a, hsa-miR-4436b-3p, hsa-miR-1261, hsa-miR-657, hsa-miR-7111-3p, hsa-miR-99b-3p, hsa-miR-4795-5p, hsa-miR-548ad-5p, hsa-miR-6835-5p, hsa-miR-671-3p, hsa-miR-495-5p, hsa-miR-6767-3p, hsa-miR-6735-5p, hsa-miR-5582-5p, hsa-miR-152-3p, hsa-miR-6784-3p, hsa-miR-583, hsa-miR-3137, hsa-miR-3150b-5p, hsa-miR-5706, hsa-miR-3619-5p, hsa-miR-6733-5p,
hsa-miR-4635, hsa-miR-1226-5p, hsa-miR-4727-5p, hsa-miR-4671-3p, hsa-miR-6870-5p, hsa-miR-4695-5p, hsa-miR-888-5p, hsa-miR-4287, hsa-miR-4524b-5p, hsa-miR-1245b-5p, hsa-miR-194-5p, hsa-miR-196b-5p, hsa-miR-4424, hsa-miR-4685-5p, hsa-miR-675-3p, hsa-miR-1278, hsa-miR-150-5p, hsa-miR-4302, hsa-miR-4304, hsa-miR-548au-3p, hsa-miR-3529-3p, hsa-miR-6737-5p, hsa-miR-7976, hsa-miR-548ad-3p, hsa-miR-3912-3p,
hsa-miR-4748, hsa-miR-4691-5p, hsa-miR-7106-3p, hsa-miR-4505, hsa-let-7f-1-3p, hsa-miR-4722-5p, hsa-miR-4774-5p, hsa-miR-139-3p, hsa-miR-889-5p, hsa-miR-612, hsa-miR-4762-5p, hsa-miR-3167, hsa-miR-423-3p, hsa-miR-151a-3p, hsa-miR-4639-5p, hsa-miR-4710, hsa-miR-4688, hsa-miR-6715a-3p, hsa-miR-3127-3p, hsa-miR-381-3p, hsa-miR-1245a, hsa-miR-1228-3p, hsa-miR-3156-3p, hsa-miR-4318, hsa-miR-4769-3p,
hsa-miR-1287-3p, hsa-miR-4525, hsa-miR-1208, hsa-miR-3972, hsa-miR-548o-5p, hsa-miR-3200-5p, hsa-miR-5700, hsa-miR-570-3p, hsa-miR-3691-3p, hsa-miR-936, hsa-miR-28-5p, hsa-miR-1205, hsa-miR-593-3p, hsa-miR-7109-3p, hsa-miR-8065, hsa-miR-6792-5p, hsa-miR-26a-1-3p, hsa-miR-296-5p, hsa-miR-509-3-5p, hsa-miR-187-3p, hsa-miR-6887-3p, hsa-miR-21-3p, hsa-miR-1249-5p, hsa-miR-515-5p, hsa-miR-4643,
hsa-miR-636, hsa-miR-181a-3p, hsa-miR-670-3p, hsa-miR-656-5p, hsa-miR-4426, hsa-miR-7110-3p, hsa-miR-4446-3p, hsa-miR-3126-3p, hsa-miR-4799-5p, hsa-miR-4675, hsa-miR-548v, hsa-miR-148b-5p, hsa-miR-496, hsa-miR-4668-3p, hsa-miR-5007-3p, hsa-miR-548am-5p, hsa-miR-5193, hsa-miR-3065-5p, hsa-miR-411-3p, hsa-miR-197-3p, hsa-miR-1284, hsa-miR-27a-5p, hsa-miR-4647, hsa-miR-1247-3p, hsa-miR-4524a-3p,
hsa-miR-518f-3p, hsa-miR-301b-5p, hsa-miR-194-3p, hsa-miR-3180, hsa-miR-655-5p, hsa-miR-3126-5p, hsa-miR-4448, hsa-miR-3151-5p, hsa-miR-302a-3p, hsa-miR-548ar-3p, hsa-miR-4652-5p, hsa-miR-548az-3p, hsa-miR-424-3p, hsa-miR-218-1-3p, hsa-miR-6808-5p, hsa-miR-3620-5p, hsa-miR-5000-3p, hsa-miR-548j-5p, hsa-miR-4290, hsa-miR-548p, hsa-miR-29a-3p, hsa-miR-4753-5p, hsa-miR-548y, hsa-miR-3160-3p, hsa-miR-6753-3p,
hsa-miR-19a-3p, hsa-miR-4646-3p, hsa-miR-4308, hsa-miR-4733-3p, hsa-miR-548au-5p, hsa-miR-4465, hsa-miR-3120-5p, hsa-let-7b-5p, hsa-miR-339-5p, hsa-miR-3124-3p, hsa-miR-632, hsa-miR-579-3p, hsa-miR-6811-3p, hsa-miR-32-5p, hsa-miR-6783-3p, hsa-miR-6834-5p, hsa-miR-6508-5p, hsa-miR-218-5p, hsa-miR-638, hsa-miR-6833-5p, hsa-miR-576-5p, hsa-miR-345-5p, hsa-miR-3145-3p, hsa-miR-3941, hsa-miR-651-3p,
hsa-miR-449c-5p, hsa-miR-133a-5p, hsa-miR-4324, hsa-miR-224-3p, hsa-miR-592, hsa-miR-1225-3p, hsa-miR-4460, hsa-miR-548aj-5p, hsa-miR-4423-3p, hsa-miR-6781-5p, hsa-miR-5009-5p, hsa-miR-6774-5p, hsa-miR-5587-5p, hsa-miR-4653-3p, hsa-miR-5691, hsa-miR-548ax, hsa-miR-7160-5p, hsa-miR-6775-5p, hsa-miR-15a-3p, hsa-miR-616-3p, hsa-miR-6507-5p, hsa-miR-374a-5p, hsa-miR-4435, hsa-miR-4707-3p, hsa-miR-4746-5p,
hsa-miR-513a-3p, hsa-miR-6829-5p, hsa-miR-708-3p, hsa-miR-766-5p, hsa-miR-4720-3p, hsa-miR-6515-3p, hsa-miR-4742-3p, hsa-miR-1276, hsa-miR-649, hsa-miR-4315, hsa-miR-6823-3p, hsa-miR-578, hsa-miR-5585-3p, hsa-miR-4789-5p, hsa-miR-648, hsa-miR-1293, hsa-miR-758-5p, hsa-miR-3926, hsa-miR-149-3p, hsa-miR-4436a, hsa-miR-6745, hsa-miR-5581-5p, hsa-miR-5000-5p, hsa-miR-4763-3p, hsa-miR-33a-3p,
hsa-miR-1193, hsa-miR-4781-5p, hsa-miR-6759-3p, hsa-miR-137-3p, hsa-miR-455-5p, hsa-miR-361-3p, hsa-miR-4761-5p, hsa-miR-6824-5p, hsa-miR-765, hsa-miR-6794-5p, hsa-miR-3925-3p, hsa-miR-6873-3p, hsa-miR-1246, hsa-miR-3192-3p, hsa-miR-489-3p, hsa-miR-34c-3p, hsa-miR-3155a, hsa-miR-1910-3p, hsa-miR-29c-3p, hsa-miR-215-5p, hsa-miR-6503-5p, hsa-miR-4999-5p, hsa-miR-219b-3p, hsa-miR-9-3p, hsa-miR-204-5p,
hsa-miR-4790-5p, hsa-miR-7161-5p, hsa-miR-3679-3p, hsa-miR-6770-5p, hsa-miR-6733-3p, hsa-miR-744-5p, hsa-miR-520a-5p, hsa-miR-5089-5p, hsa-miR-4726-3p, hsa-miR-6739-3p, hsa-miR-584-5p, hsa-miR-802, hsa-miR-3672, hsa-miR-4322, hsa-miR-4750-3p, hsa-miR-6894-3p, hsa-miR-147b-3p, hsa-miR-433-3p, hsa-miR-8485, hsa-miR-4705, hsa-miR-17-3p, hsa-miR-514a-5p, hsa-miR-548ao-5p, hsa-miR-4256, hsa-miR-181a-5p,
hsa-miR-513b-5p, hsa-miR-4656, hsa-miR-1180-3p, hsa-miR-6867-5p, hsa-miR-1248, hsa-miR-203b-3p, hsa-miR-558, hsa-miR-6862-5p, hsa-miR-3145-5p, hsa-miR-2909, hsa-miR-4641, hsa-miR-2116-5p, hsa-miR-499a-5p, hsa-miR-4534, hsa-miR-7843-3p, hsa-miR-6780b-3p, hsa-miR-323b-5p, hsa-miR-3140-5p, hsa-miR-6511b-3p, hsa-miR-5704, hsa-miR-136-5p, hsa-miR-4503, hsa-miR-504-3p, hsa-miR-548a-5p, hsa-miR-1290,
hsa-miR-4522, hsa-miR-122-5p, hsa-miR-3198, hsa-miR-603, hsa-miR-17-5p, hsa-miR-8078, hsa-miR-3910, hsa-miR-4800-5p, hsa-miR-3615, hsa-miR-4802-3p, hsa-miR-6893-5p, hsa-miR-6816-3p, hsa-miR-4760-3p, hsa-miR-450b-5p, hsa-miR-126-3p, hsa-miR-5699-5p, hsa-miR-6068, hsa-miR-6856-5p, hsa-miR-4696, hsa-miR-3680-5p, hsa-miR-148a-5p, hsa-miR-526b-3p, hsa-miR-4638-3p, hsa-miR-590-3p, hsa-miR-4450,
hsa-miR-601, hsa-miR-365a-5p, hsa-let-7f-2-3p, hsa-miR-3179, hsa-miR-520a-3p, hsa-miR-208b-3p, hsa-miR-1234-3p, hsa-miR-3907, hsa-miR-876-5p, hsa-miR-6501-3p, hsa-miR-10b-5p, hsa-miR-8062, hsa-miR-6741-3p, hsa-miR-549a-3p, hsa-miR-548ae-3p, hsa-miR-762, hsa-miR-340-3p, hsa-miR-7515, hsa-miR-1307-3p, hsa-miR-148a-3p, hsa-miR-4421, hsa-miR-892b, hsa-miR-5583-3p, hsa-miR-6883-5p, hsa-miR-6793-5p,
hsa-miR-181a-2-3p, hsa-miR-6806-5p, hsa-miR-203a-5p, hsa-miR-3614-3p, hsa-miR-6790-3p, hsa-miR-122-3p, hsa-miR-572, hsa-miR-4761-3p, hsa-miR-302c-3p, hsa-miR-3682-5p, hsa-miR-1-5p, hsa-miR-365b-5p, hsa-miR-502-5p, hsa-miR-6818-3p, hsa-miR-193a-3p, hsa-miR-4533, hsa-miR-3064-3p, hsa-miR-1227-3p, hsa-miR-4786-3p, hsa-miR-3170, hsa-miR-6755-3p, hsa-miR-569, hsa-miR-425-3p, hsa-miR-4659b-3p, hsa-miR-4741,
hsa-miR-5571-5p, hsa-miR-4273, hsa-miR-128-2-5p, hsa-miR-6507-3p, hsa-miR-6776-5p, hsa-miR-4269, hsa-miR-5186, hsa-miR-1252-3p, hsa-miR-4690-3p, hsa-miR-6872-3p, hsa-miR-373-5p, hsa-miR-1827, hsa-miR-7158-5p, hsa-miR-219a-1-3p, hsa-miR-4301, hsa-miR-193a-5p, hsa-miR-3689b-3p, hsa-miR-6514-3p, hsa-miR-6783-5p, hsa-miR-378a-5p, hsa-miR-4484, hsa-miR-6743-3p, hsa-miR-4648, hsa-miR-6759-5p, hsa-miR-1225-5p,
hsa-miR-483-5p, hsa-miR-1226-3p, hsa-miR-4310, hsa-miR-204-3p, hsa-miR-4488, hsa-miR-374a-3p, hsa-miR-5195-3p, hsa-miR-5197-5p, hsa-miR-3177-5p, hsa-miR-4758-3p, hsa-miR-548m, hsa-miR-6740-5p, hsa-miR-1285-5p, hsa-miR-493-5p, hsa-miR-548q, hsa-miR-630, hsa-miR-607, hsa-miR-548aq-5p, hsa-miR-4766-5p, hsa-miR-584-3p, hsa-miR-3622a-3p, hsa-miR-4443, hsa-miR-7853-5p, hsa-miR-7107-5p, hsa-miR-7974,
hsa-miR-196b-3p, hsa-miR-215-3p, hsa-miR-6810-5p, hsa-miR-4697-5p, hsa-miR-4517, hsa-miR-4775, hsa-miR-1321, hsa-miR-6868-5p, hsa-miR-1286, hsa-miR-30d-3p, hsa-miR-4733-5p, hsa-miR-4729, hsa-miR-4759, hsa-miR-6716-3p, hsa-miR-6741-5p, hsa-miR-4458, hsa-miR-6842-3p, hsa-miR-6775-3p, hsa-miR-6750-3p, hsa-miR-518c-3p, hsa-miR-548e-5p, hsa-miR-451b, hsa-miR-887-5p, hsa-miR-548o-3p, hsa-miR-4726-5p,
hsa-miR-6884-5p, hsa-miR-107, hsa-miR-5687, hsa-miR-8072, hsa-miR-520d-5p, hsa-miR-4697-3p, hsa-miR-3194-5p, hsa-miR-21-5p, hsa-miR-889-3p, hsa-miR-548as-5p, hsa-miR-224-5p, hsa-miR-1294, hsa-miR-548z, hsa-miR-517a-3p, hsa-miR-6797-5p, hsa-miR-3121-5p, hsa-miR-5100, hsa-miR-3688-5p, hsa-miR-6822-3p, hsa-miR-3185, hsa-miR-708-5p, hsa-miR-5693, hsa-miR-6878-5p, hsa-miR-342-5p, hsa-miR-4713-3p,
hsa-miR-10a-3p, hsa-miR-330-5p, hsa-miR-4658, hsa-miR-24-2-5p, hsa-miR-218-2-3p, hsa-miR-6849-5p, hsa-miR-432-5p, hsa-miR-18a-5p, hsa-miR-3613-5p, hsa-miR-342-3p, hsa-miR-3928-3p, hsa-miR-148b-3p, hsa-miR-1183, hsa-miR-1289, hsa-miR-4790-3p, hsa-miR-6509-5p, hsa-miR-4714-5p, hsa-miR-941, hsa-miR-30c-1-3p, hsa-miR-605-3p, hsa-miR-509-5p, hsa-miR-6730-5p, hsa-miR-6836-3p, hsa-miR-4746-3p, hsa-miR-6835-3p,
hsa-miR-6844, hsa-miR-6782-3p, hsa-miR-1910-5p, hsa-miR-3143, hsa-miR-4677-3p, hsa-miR-3685, hsa-miR-507, hsa-miR-301a-5p, hsa-miR-145-5p, hsa-miR-6797-3p, hsa-miR-375-3p, hsa-miR-6819-5p, hsa-miR-106a-5p, hsa-miR-4721, hsa-miR-4493, hsa-miR-5690, hsa-miR-491-3p, hsa-miR-590-5p, hsa-miR-525-5p, hsa-miR-26a-2-3p, hsa-miR-624-3p, hsa-miR-3123, hsa-miR-6773-5p, hsa-miR-921, hsa-miR-615-3p,
hsa-miR-7114-5p, hsa-miR-7113-5p, hsa-miR-8082, hsa-miR-4680-3p, hsa-miR-4772-5p, hsa-miR-2114-3p, hsa-miR-646, hsa-miR-302b-3p, hsa-miR-376b-3p, hsa-miR-4753-3p, hsa-miR-3936, hsa-miR-4423-5p, hsa-miR-3913-3p, hsa-miR-1304-3p, hsa-miR-33a-5p, hsa-miR-500b-5p, hsa-miR-8073, hsa-miR-644a, hsa-miR-504-5p, hsa-miR-3913-5p, hsa-miR-6838-3p, hsa-miR-6513-5p, hsa-miR-629-3p, hsa-miR-5001-3p, hsa-miR-5681a,
hsa-miR-6836-5p, hsa-miR-4749-5p, hsa-miR-186-3p, hsa-miR-1301-3p, hsa-miR-191-5p, hsa-miR-3914, hsa-miR-6895-3p, hsa-miR-6089, hsa-miR-3191-3p, hsa-miR-3937, hsa-miR-328-3p, hsa-miR-92b-5p, hsa-miR-6859-3p, hsa-miR-518e-5p, hsa-miR-4523, hsa-miR-548ag, hsa-miR-29b-2-5p, hsa-miR-6771-3p, hsa-miR-6080, hsa-miR-518d-3p, hsa-miR-372-5p, hsa-miR-4463, hsa-miR-4801, hsa-miR-6770-3p, hsa-miR-3934-3p,
hsa-miR-6846-5p, hsa-miR-6511a-3p, hsa-miR-7152-5p, hsa-miR-4694-3p, hsa-miR-329-3p, hsa-miR-454-3p, hsa-miR-618, hsa-miR-4495, hsa-miR-4715-3p, hsa-miR-6760-3p, hsa-miR-32-3p, hsa-miR-2392, hsa-miR-767-5p, hsa-miR-7106-5p, hsa-miR-8058, hsa-miR-5196-5p, hsa-miR-4662b, hsa-miR-550b-2-5p, hsa-miR-4695-3p, hsa-miR-450b-3p, hsa-miR-4477a, hsa-miR-4803, hsa-miR-3147, hsa-miR-6810-3p, hsa-miR-122b-3p,
hsa-miR-548at-5p, hsa-miR-483-3p, hsa-miR-562, hsa-miR-298, hsa-miR-3646, hsa-miR-6805-5p, hsa-miR-3154, hsa-miR-548x-5p, hsa-miR-4692, hsa-miR-4693-3p, hsa-miR-7111-5p, hsa-miR-4686, hsa-miR-4708-5p, hsa-miR-4755-3p, hsa-miR-3144-5p, hsa-miR-208a-3p, hsa-miR-6847-5p, hsa-miR-4285, hsa-miR-6813-5p, hsa-miR-3661, hsa-miR-216b-5p, hsa-miR-942-3p, hsa-miR-3912-5p, hsa-miR-4683, hsa-miR-202-5p,
hsa-miR-18a-3p, hsa-miR-6086, hsa-miR-2053, hsa-miR-362-3p, hsa-miR-6776-3p, hsa-miR-508-5p, hsa-miR-526a-5p, hsa-miR-510-5p, hsa-miR-324-5p, hsa-miR-4691-3p, hsa-miR-30d-5p, hsa-miR-326, hsa-miR-4673, hsa-miR-134-3p, hsa-miR-4634, hsa-miR-1298-5p, hsa-miR-5189-5p, hsa-miR-4672, hsa-miR-424-5p, hsa-miR-3689a-3p, hsa-miR-6807-5p, hsa-miR-3978, hsa-miR-4712-5p, hsa-miR-4783-3p, hsa-miR-1281,
hsa-miR-6819-3p, hsa-miR-5698, hsa-miR-518d-5p, hsa-miR-6512-5p, hsa-miR-642b-3p, hsa-miR-522-5p, hsa-miR-4719, hsa-miR-34a-5p, hsa-miR-6847-3p, hsa-miR-6785-5p, hsa-miR-4755-5p, hsa-miR-8055, hsa-miR-98-5p, hsa-miR-6791-3p, hsa-miR-555, hsa-miR-5187-5p, hsa-miR-208b-5p, hsa-miR-8071, hsa-miR-372-3p, hsa-miR-1343-5p, hsa-miR-4430, hsa-miR-4684-5p, hsa-miR-1295a, hsa-miR-6848-3p, hsa-miR-3133,
hsa-miR-3155b, hsa-miR-4728-5p, hsa-miR-4280, hsa-miR-4258, hsa-miR-3074-3p, hsa-miR-6839-3p, hsa-miR-6133, hsa-miR-5571-3p, hsa-miR-4756-5p, hsa-miR-1207-3p, hsa-miR-6793-3p, hsa-miR-517-5p, hsa-miR-3927-5p, hsa-miR-3173-3p, hsa-miR-196a-5p, hsa-miR-4531, hsa-miR-548ap-5p, hsa-miR-1245b-3p, hsa-miR-3960, hsa-miR-6888-3p, hsa-miR-6798-5p, hsa-miR-4771, hsa-miR-6128, hsa-miR-1909-3p, hsa-miR-548t-5p,
hsa-miR-130b-5p, hsa-miR-4789-3p, hsa-miR-3622b-3p, hsa-miR-371a-5p, hsa-miR-3671, hsa-miR-4457, hsa-miR-190b-5p, hsa-miR-6854-5p, hsa-miR-3620-3p, hsa-miR-4284, hsa-miR-145-3p, hsa-miR-3184-3p, hsa-miR-101-5p, hsa-miR-4479, hsa-miR-4720-5p, hsa-miR-1468-5p, hsa-miR-6757-5p, hsa-miR-4632-3p, hsa-miR-16-1-3p, hsa-miR-6752-5p, hsa-miR-520c-3p, hsa-miR-146a-3p, hsa-miR-4659a-3p, hsa-miR-532-5p, hsa-miR-6769a-5p,
hsa-miR-6794-3p, hsa-miR-548aq-3p, hsa-miR-6800-3p, hsa-miR-4772-3p, hsa-miR-4500, hsa-miR-210-5p, hsa-miR-3688-3p, hsa-miR-675-5p, hsa-miR-200c-3p, hsa-miR-548c-3p, hsa-let-7e-5p, hsa-miR-4727-3p, hsa-miR-3135a, hsa-miR-6777-3p, hsa-miR-1243, hsa-miR-934, hsa-miR-6738-3p, hsa-miR-892c-5p, hsa-miR-602, hsa-miR-6791-5p, hsa-miR-4724-3p, hsa-miR-222-5p, hsa-miR-34b-3p, hsa-miR-379-3p, hsa-miR-6891-3p,
hsa-miR-5007-5p, hsa-miR-3925-5p, hsa-miR-4283, hsa-miR-1279, hsa-miR-7153-3p, hsa-miR-485-3p, hsa-miR-6512-3p, hsa-miR-92a-2-5p, hsa-miR-548ak, hsa-miR-7705, hsa-miR-4516, hsa-miR-588, hsa-miR-4767, hsa-miR-5088-5p, hsa-miR-545-5p, hsa-miR-4756-3p, hsa-miR-4780, hsa-miR-4701-3p, hsa-miR-4262, hsa-miR-548i, hsa-miR-2116-3p, hsa-miR-619-3p, hsa-miR-548d-3p, hsa-miR-2682-5p, hsa-miR-4265,
hsa-miR-3613-3p, hsa-miR-548w, hsa-miR-1537-5p, hsa-miR-323a-3p, hsa-miR-1264, hsa-miR-4644, hsa-miR-6869-5p, hsa-miR-1324, hsa-miR-3148, hsa-miR-3943, hsa-miR-6892-5p, hsa-miR-5047, hsa-miR-520g-3p, hsa-miR-4725-5p, hsa-miR-885-3p, hsa-miR-608, hsa-miR-7151-3p, hsa-miR-6502-5p, hsa-miR-7158-3p, hsa-miR-3916, hsa-miR-4735-3p, hsa-miR-6073, hsa-miR-188-3p, hsa-miR-7977, hsa-miR-548ay-5p
